# mir489

Organism: Homo sapiens
Source: Harmonizome dataset GeneRIF Biological Term Annotations
Set type: biological term
Association: gene-biological term associations from literature-supported statements describing functions of genes
Measurement: association by literature curation

microRNA 489. microRNAs (miRNAs) are short (20-24 nt) non-coding RNAs that are involved in post-transcriptional regulation of gene expression in multicellular organisms by affecting both the stability and translation of mRNAs. miRNAs are transcribed by RNA polymerase II as part of capped and polyadenylated primary transcripts (pri-miRNAs) that can be either protein-coding or non-coding. The primary transcript is cleaved by the Drosha ribonuclease III enzyme to produce an approximately 70-nt stem-loop precursor miRNA (pre-miRNA), which is further cleaved by the cytoplasmic Dicer ribonuclease to generate the mature miRNA and antisense miRNA star (miRNA*) products. The mature miRNA is incorporated into a RNA-induced silencing complex (RISC), which recognizes target mRNAs through imperfect base pairing with the miRNA and most commonly results in translational inhibition or destabilization of the target mRNA. The RefSeq represents the predicted microRNA stem-loop. [provided by RefSeq, Sep 2009] (NCBI Entrez Gene Database, 574442)

Genes (3):
AKT3, MIR489, PTPN11
